Organism: Caenorhabditis elegans
Source: Gene Ontology annotations
Aspect: molecular function
Evidence codes: IEA electronic annotation

Genes annotated directly (1):
- C32F10.8 (alanine transaminase): enables, IEA

GO term: L-alanine:2-oxoglutarate transaminase activity
Catalysis of the reaction: L-alanine + 2-oxoglutarate = pyruvate + L-glutamate.
Identifier: GO:0004021
Synonyms: L-alanine:2-oxoglutarate aminotransferase activity
Parent terms: is a L-alanine:oxo-acid transaminase activity
